Pathway: the Wnt/calcium signaling pathway
Species: Mus musculus
Database: Rat Genome Database Pathway Ontology annotations
Description: A Wnt mediated pathway that is involved in the regulation of cell-cell adhesion and motility.
Identifier: PW:0000199
Parent terms: is a Wnt signaling, non-canonical pathway
Evidence codes: IDA direct assay

Genes annotated directly (1):
- Wnt11 (WNT family member 11): IDA PMID:15084607
